Organism: Canis lupus familiaris
Source: miRDB v6.0
Method: targets predicted by MirTarget, scored from 50 to 100; a score above 80 is most likely real

Predicted targets, score 80 to 90 (25):
- CAAP1 (caspase activity and apoptosis inhibitor 1)
- DCAF10 (DDB1 and CUL4 associated factor 10)
- HCRTR2 (hypocretin receptor 2)
- JAK2 (Janus kinase 2)
- KRT35 (keratin 35)
- MAP3K2 (mitogen-activated protein kinase kinase kinase 2)
- NFAT5 (nuclear factor of activated T cells 5)
- NICN1 (nicolin 1, tubulin polyglutamylase complex subunit)
- OPN3 (opsin 3)
- PAIP1 (poly(A) binding protein interacting protein 1)
- PARP4 (poly(ADP-ribose) polymerase family member 4)
- PDCD6IP (programmed cell death 6 interacting protein)
- PHF3 (PHD finger protein 3)
- PIK3C2A (phosphatidylinositol-4-phosphate 3-kinase catalytic subunit type 2 alpha)
- PLCL1 (phospholipase C like 1 (inactive))
- PNISR (PNN interacting serine and arginine rich protein)
- SIPA1L2 (signal induced proliferation associated 1 like 2)
- SLC2A2 (solute carrier family 2 member 2)
- STAG3 (STAG3 cohesin complex component)
- TMEM154 (transmembrane protein 154)
- TNKS2 (tankyrase 2)
- TRAF6 (TNF receptor associated factor 6)
- UBE2W (ubiquitin conjugating enzyme E2 W)
- WASF3 (WASP family member 3)
- ZSCAN22 (zinc finger and SCAN domain containing 22)

Predicted targets, score 90 to 100 (5):
- HSF2BP (heat shock transcription factor 2 binding protein)
- IFNLR1 (interferon lambda receptor 1)
- NSDHL (NAD(P) dependent 3-beta-hydroxysteroid dehydrogenase NSDHL)
- SLC33A1 (solute carrier family 33 member 1)
- TMEM263 (transmembrane protein 263)

Transcript models since retired from RefSeq, score 80 or more (38):
XM_014118510 XM_014116430 XM_014117832 XM_014118119 XM_014118118 XM_014114225 XM_005618816 XM_014118170 XM_005624271 XM_005635379 XM_005638121 XM_014109244 XM_014113103 XM_014110960 XM_005620768 XM_014112744 XM_005617335 XM_014106563 XM_014118267 XM_541027 XM_014113101 XM_014111338 XM_005638952 XM_014107328 XM_005620767
XM_005634902 XM_862860 XM_005638119 XM_005631958 XM_014118916 XM_005638120 XM_003640224 XM_014117553 XM_014106564 XM_014113102 XM_005631959 XM_014107411 XM_005638118

microRNA: cfa-miR-8855
